positive regulation of cellular response to insulin stimulus
Homo sapiens, Gene Ontology annotations

Any process that activates or increases the frequency, rate or extent of cellular response to insulin stimulus.

Identifier: GO:1900078
Synonyms: up regulation of cellular response to insulin stimulus; up-regulation of cellular response to insulin stimulus; upregulation of cellular response to insulin stimulus
Parent terms: is a positive regulation of cellular process; is a positive regulation of response to stimulus; is a regulation of cellular response to insulin stimulus
Regulates: positively regulates cellular response to insulin stimulus
Child terms with annotated genes: positive regulation of insulin receptor signaling pathway (20)
Aspect: biological process
Evidence codes: IMP mutant phenotype

Genes annotated directly (1):
- ECHDC3 (enoyl-CoA hydratase domain containing 3): involved in, IMP PMID:31010960

Further genes annotated to more specific terms (20):
- ADIPOR1 (adiponectin receptor 1)
- C1QTNF12 (C1q and TNF related 12)
- CTSD (cathepsin D)
- ERFE (erythroferrone)
- GKAP1 (G kinase anchoring protein 1)
- IGF2 (insulin like growth factor 2)
- INS (insulin)
- IRS1 (insulin receptor substrate 1)
- LEP (leptin)
- NR1H4 (nuclear receptor subfamily 1 group H member 4)
- OSBPL8 (oxysterol binding protein like 8)
- PAK1 (p21 (RAC1) activated kinase 1)
- PRKCZ (protein kinase C zeta)
- PTPN1 (protein tyrosine phosphatase non-receptor type 1)
- PTPN11 (protein tyrosine phosphatase non-receptor type 11)
- SIRT1 (sirtuin 1)
- SNX5 (sorting nexin 5)
- SORBS1 (sorbin and SH3 domain containing 1)
- SORL1 (sortilin related receptor 1)
- ZBTB7B (zinc finger and BTB domain containing 7B)
